# ZNF219 (zinc finger protein 219)

Organism: Homo sapiens
Source: ChEA3 tissue library, urinary
Content: genes co-expressed with the factor in samples of this tissue

Co-expressed genes (300):
CIC PRR12 TNRC18 FAM53B ZNF316 FBRSL1 SCRIB SAMD1 PAK4 SCAF1 SPPL3 ZNF787 MEX3D CAPN15 ARMC5 ZFPM1 TMEM240 TESK1 PEX6 SIX5 RAB40C CELSR2 MAP3K10 ZNF865 WIZ
SKI KMT2B BAHCC1 ARHGAP39 ANO8 FOXD1 FBXL19 AHDC1 PITPNM1 ZC3H4 DRD4 DOT1L CEP170B ZNF574 GRIN3B DYRK1B SSBP4 CASKIN1 NR2F6 TCF3 ZBTB7A SETD1B LMTK1 CRABP2 CC2D1A
MBD3 ABHD17A FIZ1 TIGD5 ZNF282 DUSP8 SRF AXIN1 MN1 RFX1 NCK2 EFS ATXN7L3 LGI3 PKD1P6 TSC22D4 PITX1 AJM1 FAM171A2 FASTK REXO1 ZNF598 RHOV CTD-2571E19.3 NOTCH1
CCAR2 NACC1 LZTS2 PKNOX2 ADGRL1 ZNF385A PRR7 BAHD1 LRP3 RP13-608F4.5 RAI1 IRF2BP1 YY1 KCTD15 HOXD11 C2CD4C ULK1 ANKRD11 BICRA STK11 ZNF516 RBM15B ARHGDIA LY6D FBRS
CSNK1G2 ZBTB17 GTF2IRD1 GPC1 RP11-2C24.5 CROCC CTU1 P2RY11 UNC5B SLC25A1P3 MLLT1 NOTCH3 FKBP4P6 PIK3R2 MAP2K7 ADIPOR1P2 GPSM1 SH2B2 NBPF17P BRD1 CRAMP1 KRT4 EEF1A1P2 BTBD2 NPM1P14
NXT1P1 ESRRAP1 DAB2IP PLEKHM2 DUS3L VSTM2B SOCS7 WNK2 ZNF703 PACS2 AC002069.5 STRN4 PHRF1 GJD2 TRAF7 PRR18 NBPF25P CCDC166 HR AC009299.5 FEM1AP2 GBP1P1 PLEKHH3 CBARP GPR153
CCDC88C FRAT1 CAMSAP3 TBCD MED25 KRT13 RP11-41L14.1 ACAP3 FAM90A14 AC012354.8 PBX2P1 SBF1 DCAF15 INTS15 ADAT3 LSR TBL3 PPP1R3F RNPS1P1 SH3BP1 CEP57L1P1 NECTIN1 CSK CYMP MAP1S
CDC42SE1 PLEKHG5 GRK2 FSCN1P1 LRFN3 RP11-627K11.1 PCIF1 HES4 NCOR2 SEMA3F INSM1 BICC1 EHMT2 ARHGAP33 TYSND1 AC003006.7 NRARP PIAS4 GAPDHP2 MVB12A ZNF579 DNAJB5P1 TUBB8P4 MICALL1 GJC2
REEP4 FABP12 KSR1P1 PACSIN3 DDX3P3 AKT1 ZNF710 RBM20 RPL7AP73 SKOR1 GIGYF1 NBPF13P PROB1 AC037459.4 NHP2P2 EIF4A1P7 TRAF4 ZNF517 ERF TMEM200C RPL7P54 CAMSAP1 ABTB3 DDR1 FZR1
NTN3 BRSK1 KRT15 ZNF296 EPHB3 CUL9 GOLGA2P7 RALGDS HMGB1P48 PPP1R26P1 TRIM29 ACTBP8 PGAM1P9 BHLHA9 TCAF1P1 DUX4L8 USF2 GSC2 ETV4 LEMD2 ATG4D RP11-347H15.1 CBX4 SLC25A5P4 PHF2
RARG CASP1P2 RP11-90H3.1 APC2 DUX4L20 DUX4L22 DUX4L23 DUX4L24 PLPPR3 MARK4 CTC-281F24.5 HNRNPCL2 CTBP1 FOXO3B GLI4 RPL4P5 FSCN2 SPSB3 CRTC1 RP11-710M11.1 BRAT1 BARX2 FGD1 LYPD3 PDCD7
ZFTA ZNF414 PKD1 FCGR2A PPP2R3B PRRC2A PLEKHG3 HNRNPCL3 PRELID3BP6 RPL27AP5 FOXN1 MAZ B4GALNT4 PTOV1 RPS2P52 DDX54 TEPSIN FHIP2B TAF6L GOLGA2P10 RPS7P1 HNRNPFP1 H1-10 TUBBP1 ZNF628
